Organism: Macaca mulatta
Source: Gene Ontology annotations
Aspect: cellular component
Evidence codes: IBA biological aspect of ancestor; IEA electronic annotation

Genes annotated directly (1):
- FLCN (folliculin): part of, IEA; IBA

Genes annotated directly: part of, IEA (7):
SLC38A9, RRAGC, FNIP2, LAMTOR4, RRAGA, LAMTOR3, LAMTOR2

GO term: FNIP-folliculin RagC/D GAP
A heterodimeric complex that functions as a GTPase-Activating Protein (GAP) Complex for members of the Rag family of GTPases. In the budding yeast, this complex contains Lst4 and Lst7, while the orthologous mammalian complex contains follicular (FLCN) and either follicular interacting protein 1 (FNIP1) or FNIP2.
Identifier: GO:1990877
Synonyms: BFC complex; FLCN-FNIP1 complex; FLCN-FNIP2 complex; FNIP-Folliculin RagC/D GAP complex; Lst4-Lst7 complex
Parent terms: is a GTPase activator complex
